Organism: Mus musculus
Source: TFLink, small- and large-scale evidence

Targets (2):
- Serpine2 (serine (or cysteine) peptidase inhibitor, clade E, member 2)
- Tnc (tenascin C)

Transcription factor: Prrx2 (paired related homeobox 2)
